# Litaf (LPS-induced TN factor)

Organism: Mus musculus
Source: TFLink, small- and large-scale evidence

Targets (8):
- Fgf8 (fibroblast growth factor 8)
- C1qbp (complement component 1, q subcomponent binding protein)
- Fgf10 (fibroblast growth factor 10)
- Flt4 (FMS-like tyrosine kinase 4)
- Ywhae (tyrosine 3-monooxygenase/tryptophan 5-monooxygenase activation protein, epsilon polypeptide)
- Mef2c (myocyte enhancer factor 2C)
- Pitx2 (paired-like homeodomain transcription factor 2)
- Ripply3 (ripply transcriptional repressor 3)
